GO term: negative regulation of proteasomal ubiquitin-dependent protein catabolic process
Species: Gallus gallus
Database: Gene Ontology annotations
Description: Any process that stops, prevents, or reduces the frequency, rate or extent of the breakdown of a protein or peptide by hydrolysis of its peptide bonds, initiated by the covalent attachment of ubiquitin, and mediated by the proteasome.
Identifier: GO:0032435
Synonyms: down regulation of proteasomal ubiquitin-dependent protein catabolic process; down-regulation of proteasomal ubiquitin-dependent protein catabolic process; downregulation of proteasomal ubiquitin-dependent protein catabolic process
Parent terms: is a regulation of proteasomal ubiquitin-dependent protein catabolic process; is a negative regulation of proteasomal protein catabolic process; is a negative regulation of ubiquitin-dependent protein catabolic process
Regulates: negatively regulates proteasome-mediated ubiquitin-dependent protein catabolic process
Child terms with annotated genes: negative regulation of SCF-dependent proteasomal ubiquitin-dependent catabolic process (3)
Aspect: biological process
Evidence codes: IBA biological aspect of ancestor; IEA electronic annotation; ISS sequence or structural similarity

Genes annotated directly (3):
- HSP90AB1 (heat shock protein 90 alpha family class B member 1): involved in, IEA; ISS
- KLHL40 (kelch like family member 40): involved in, IBA
- N4BP1 (NEDD4 binding protein 1): involved in, IBA; IEA; ISS

Genes annotated directly: involved in, IEA (13):
- BAG5 (BAG cochaperone 5)
- CSNK2A2 (casein kinase 2 alpha 2)
- DDRGK1 (DDRGK domain containing 1)
- GIPC1 (GIPC PDZ domain containing family member 1)
- GLTSCR2 (glioma tumor suppressor candidate region gene 2)
- MAP1A (microtubule associated protein 1A)
- OGT (O-linked N-acetylglucosamine (GlcNAc) transferase)
- PHF20L1 (PHD finger protein 20 like 1)
- TAF9 (TATA-box binding protein associated factor 9)
- TLK2 (tousled-like kinase 2)
- USP38 (ubiquitin specific peptidase 38)
- USP5 (ubiquitin specific peptidase 5)
- WAC (WW domain containing adaptor with coiled-coil)

Further genes annotated to more specific terms (3):
- KAT2A (lysine acetyltransferase 2A)
- STYX (serine/threonine/tyrosine interacting protein)
- TTC36 (tetratricopeptide repeat domain 36)
